microRNA set: mir-762
Organism: Rattus norvegicus
Source: miEAA, miRBase Family precursor

microRNAs (1):
rno-mir-762
